Organism: Danio rerio
Source: Alliance of Genome Resources disease annotations
Evidence codes: IEA electronic annotation

Associated genes (1):
- mpz (myelin protein zero): implicated via orthology, IEA based on MPZ (Hsa)

Disease: Charcot-Marie-Tooth disease dominant intermediate D
A Charcot-Marie-Tooth disease intermediate type that has material basis in heterozygous mutation in the myelin protein-zero gene (MPZ) on chromosome 1q23.
Identifier: DOID:0110200
Synonyms: autosomal dominant intermediate Charcot-Marie-Tooth disease type D; Charcot-Marie-Tooth Neuropathy, Dominant Intermediate D; CMTDID; DI-CMTD
Parent terms: is a Charcot-Marie-Tooth disease intermediate type; is a autosomal dominant disease
